Organism: Homo sapiens
Source: ChEA3 tissue library, ovary
Content: genes co-expressed with the factor in samples of this tissue

Co-expressed genes (300):
POLR3GP1, ATF4P3, ERLEC1P1, MTHFD2P1, CTD-2102P23.1, HNRNPA1P53, FAM9A, ZMAT1, ZNF85, CASP6, RP11-145E5.5, TREH, TLK1, FBXL2, ZNF660, AC139103.1, LSMEM1, AC010240.2, FTLP14, TAS2R43, TEX9, MTND1P8, RP5-1132H15.3, NUDT7, CEP57L1,
HERC5, SUCLG2P4, GNPDA2, MEIG1, OR4A48P, BNIP3P27, NDUFAF4P1, CARD8, RPS10P20, RP11-252O18.3, NDE1P2, ENPP7P12, CFAP144P2, PRDX2P2, RP11-490H24.5, RP11-485M7.1, AZU1P1, RP11-486O13.3, TRAF6P1, TAS2R64P, C1DP4, AC000374.1, RPL12P30, RP11-46B11.2, IGHV3-25,
GPR101, BNIP3P37, TRIM63, AL356585.1, AL356585.2, PGAM1P12, RPL7AP73, MTND5P27, KBTBD12, RP11-369G6.2, RP11-341G5.2, HERC6, C9orf78, RP11-312J18.5, AL365273.1, PGAM1P9, MRPS31P5, RP11-474D14.2, OR7E111P, LYPD5, GJD2, AC006116.27, RP11-77K12.7, ZNF418, RP11-757G14.3,
RP11-464D20.2, PGAM1P10, SIRPD, DDX11L9, RP11-456J20.1, GAPDHP70, FZD4, GEMIN8P4, CARM1LP, MAP1LC3BP1, GAPDHP38, GRAMD4P7, IGLL3P, RP11-686D22.7, CCDC30, SYN3, TSLIG1, AGGF1P3, CBX1P2, RP11-113A11.1, RP11-631M6.2, RP11-655B23.1, FAM133CP, CAV3, RPL23AP34,
RP11-409C19.2, IL33R, GCNT1P1, PLAA, RP11-175P13.3, ZFP30, MTA3, ANGEL2, RP11-52B19.10, RPL31P58, POLR3C, ASB11, PLA2G2C, ZNF849P, ASMT, RP11-1G11.2, GAPDHP47, DCAF13P3, FABP5P11, TAS2R19, RPAP1, KIF5B, ZNF285, RP3-405J10.5, AC067945.3,
TBC1D12, RP11-1099M24.7, ZCCHC10, BTBD10P2, RAB41, OR4A14P, RP11-2G17.1, RP11-481A20.10, RP11-359H18.2, SETP21, ZNF577, RP11-302F12.2, ZNF736P8Y, CTA-415G2.2, AC138517.6, ZNF705D, RP11-18B3.3, AC006328.1, AC012005.2, RP11-5A11.2, NAV3, BNIP3P29, MTND1P34, RP11-332O19.2, DUTP2,
HNRNPDP1, ZNF141, ERMN, AC023128.2, RP11-124D2.7, RP11-204E4.4, NPM1P28, NPAP1P2, RP11-107K17.2, ETF1P1, AC005776.1, RP3-415N12.1, RP11-310H4.6, RP13-93L13.1, RPL5P18, HIGD1C, RP11-474L11.5, AL121657.4, MSS51, RP11-317B7.2, CDCA3, COX6CP8, FARSBP1, THAP12P2, RP11-42O15.2,
TBC1D19, C18orf32, MTCO3P17, SETP11, AC105402.2, RPL12P14, B3GAT2, HNRNPA1P73, RP11-341N2.5, LL0XNC01-116E7.5, OR7E117P, RPS3AP33, MTND2P40, E2F6P4, SEPTIN14P12, RP11-455G16.1, AC092106.1, PHB1P5, RPL21P32, TERF1P1, RP11-616M17.1, SPP2, ZFP37, PPATP1, ZNF507,
RP11-446E24.4, RPL5P13, HNRNPCP8, RP11-365O16.5, OPRD1, RP3-347M6.2, LCLAT1, RP11-257I8.1, HNRNPKP3, MPHOSPH8, ZNF214, RP11-678L1.1, RPL31P7, CUL4AP1, LL0XNC01-16G2.1, MACIR, SIRT2, ZNF44, SETP22, TRAPPC6B, RP11-386M24.4, HNRNPA1P11, ZNF682, SLC16A6P1, CTAGE11P,
PTMAP4, CPLANE1, RP11-603B24.1, CELP, MED7, TTF1, INIP, RP11-47I22.4, IL6STP1, CTD-2542C24.14, USP17L15, HSPA8P18, ETV3L, RP11-484D2.3, RP11-266I3.1, GPR83, RP11-102M11.1, TYW3, TAL1, GPX1P2, RP11-325E14.5, FER, RP6-24A23.6, RP11-744D14.1, PHTF1,
RBM28, RP11-382H24.2, CBX3P5, GCNT2, HORMAD1, SPIN2A, NUP160, ZNF204P, RP11-478B9.3, CNOT6LP1, AC126544.4, PDHX, HNRNPA1P37, RPL17P26, RAB13, NEXN, ZNF676, HSPA14, ZNF649, OTUD3, AC007326.9, RP11-1217F2.9, MTND4P13, RNF138P1, CTD-2083E4.5,
HNRNPA1P36, MTCO1P11, ZNF528, GSX2, TOPORS, AP000866.1, NF1P12, RP11-1396O13.2, RP11-22B10.3, MTCO1P18, AL135791.1, RP11-570L14.1, HNRNPA1P13, DORIP1, CCSAP, CDHR3, RPS10P3, SLC25A52, CTD-2248H3.1, C11orf58, CDK20, ABHD1, RPL21P127, LRRC19, CASP8AP2

Transcription factor: ZNF613 (zinc finger protein 613)
